GO term: cytochrome-b5 reductase activity, acting on NAD(P)H
Species: Dictyostelium discoideum
Database: Gene Ontology annotations
Description: Catalysis of the reaction: 2 Fe(III)-[cytochrome b5] + NAD(P)H = 2 Fe(II)-[cytochrome b5] + NAD(P)+ + H+.
Identifier: GO:0004128
Parent terms: is a oxidoreductase activity, acting on NAD(P)H, heme protein as acceptor
Child terms with annotated genes: cytochrome-b5 reductase activity, acting on NADH (1)
Aspect: molecular function
Evidence codes: IBA biological aspect of ancestor

Genes annotated directly (1):
- DDB_G0275647 (cytochrome b5 domain-containing protein): enables, IBA

Further genes annotated to more specific terms (1):
cyb5r1
